# ZNF565 human tf ARCHS4 coexpression

Organism: Homo sapiens
Source: Enrichr library ARCHS4 TFs Coexp
Set type: genes whose expression correlates most with the named gene across public RNA-seq samples
Resource: http://amp.pharm.mssm.edu/archs4

Genes (299):
RP11-122L4.2, PFKM, DPY19L2P2, LCMT1, ATXN10, SCGB2B2, SRP9, GUF1, NVL, WASH3P, CDRT4, LRRC3B, ZNF138, KIF25, RPL12P21, XRRA1, RTL6, RRAGB, SOX4, CTD-3138B18.4, RAE1, ACTR10, CRMP1, MPHOSPH6, ANKRD30BP2,
PSMC1P7, POLR3K, PPOX, CTC-412M14.6, NDUFAF4P3, EIF5AP2, RP11-138C24.2, IP6K2, RPP38, AC010900.2, RP11-728K20.1, TARS3, ST8SIA2, ANKS3, RPL36P18, MORF4L1, BLCAP, AC141586.5, CRHR2, PGA4, SPDYE4, FAM27D1, GTF2H2C_2, ELL2P1, NHSL1,
ZNF222, TGIF2P1, ZFP82, AGAP9, PGAP1, ZNF540, AC156455.2, PPIP5K2, NAP1L3, ZNF555, NQO2, FAM110B, GPHN, DIP2C-AS1, C18orf32, EIF4EP1, HSF4, SMAD9, CXADR, RGSL1, ZSCAN12, PNMA1, WDR70, DDX5, UGGT2,
RP11-508N22.9, ATP6AP1L, LSM2, BRINP3, ANKRD36B, TDH, ZPBP2, PSPHP1, EIF2B3, MRFAP1L1, KHDRBS2, RP11-274B21.13, KCTD15, REEP1, MSMO1, RP11-255H23.5, ASNSP1, PNMA2, ST8SIA6, ZNF791, TFAMP1, RP11-430H12.2, NGDN, RPL29P25, CCNL2,
CENPBD2P, SNRPCP9, AC016700.4, NOL4L, THOC1, CES3, CFAP53, MINDY4, RAB18, CCDC24, WNK3, SKP1, ALKBH2, CEMP1, RNF214, PANX2, RP11-15E1.6, SNX11, CTD-3006G17.2, AP006285.1, OVOL3, PRMT1P1, FNBP1L, ASB18, ATAT1,
COPS8, AP4B1, MLLT11, RP11-1084J3.3, GSTA4, HMBOX1, AC023283.1, ILF2, AP006285.2, IL40, BNIP3, RP11-460E7.8, MMP7, ACTR5, GABRA3, RP11-4K3__A.3, IFT70B, MTNR1B, NF1P7, RINT1, CUL2, ZNG1A, ZNF721, KRT18P17, CDH8,
ZFP37, RP11-383F6.1, ZNF573, MAGI3, CNR1, PCDHB16, NEIL3, UBE2V2, CTD-2554C21.2, ARL6IP1, FBXO16, AP000705.8, BTF3L4, SNX27, CXCL6, CRIPAK, C2orf80, PNLIPP1, ANKRD46, MARCHF6, EPCIP, NUP93, FBXO21, MAPK8, CSRNP3,
CDK11A, RP11-17M15.2, EPPIN, HMGN4, KPNA2, RCOR3, PPP1R1C, GTF2H1, COQ5, CDH10, GNG2, FBXL8, AC005363.9, SOX11, H3-3B, PLA2G15, PUM3, ERVFRD-1, TMEM128, RP11-472F14.4, UTP14A, ZNF333, BMS1P8, MTND3P22, ZNF275,
TIGD6, RP11-635N19.2, EIF2S2P2, CHID1, RP11-111K18.1, STARD3NL, KCNK12, DLX1, TMEM9, RP11-208G20.2, NF1P10, GET1, BP-2189O9.2, AC136352.3, HSF2, RTN3, CTD-2179L22.1, HSPD1P11, NOL4, SPINK13, MMAA, ANKRD62, TBC1D7, PI4KAP1, AL355480.3,
CWC27, ZNF627, ZNF813, SLC22A25, PSMG1, FANCD2OS, RARS2, SNW1, RP11-104G3.7, YJU2B, CALM2, SNRPGP10, AC004076.7, CEP170P1, AC009120.3, AC010150.1, ATP8B3, H1-12P, DCC, NREP, EIF1, ZNF239, RPS2P45, P2RX6, THNSL1,
PGA5, TUBB2A, RP11-2I17.1, SLC5A2, CTC-360J11.4, BSCL2, BMS1P2, SAR1A, ATPAF2, ZNF426, ZNF226, CTD-3105H18.5, NDUFB4P11, KRT39, RP11-755J8.1, RP4-675G8.3, CTB-167G5.6, CFAP418, ZNF81, RP1-144F13.4, AP000925.2, LLNLR-285B5.1, STMN1, DPH7, RP11-74M13.4,
KRT18P5, SMG1P7, MAPKAP1, RTN1, SERPINB7, RP11-449L13.2, SCFD1, CYP51A1, FAR2P4, SEPTIN14P2, TRIM59, RBCK1, RP11-795F19.5, TERF2IP, RPSAP13, RP11-15J10.9, RPL17P50, ZNF527, MYL10, FAM185A, IFT43, SLC22A31, TUBA1A, SGCB
